# JNK cascade (GO:0007254)

Organism: Caenorhabditis elegans
Source: WormEnrichr library GO Biological Process AutoRIF
Set type: genes linked to the term through PubMed papers that mention both

Genes (25):
- cav-1 (Caveolin;Caveolin-1)
- cav-2 (Caveolin-2)
- ced-10 (Ras-related protein ced-10)
- daf-16 (Forkhead box protein O)
- dlk-1 (Mitogen-activated protein kinase kinase kinase dlk-1)
- egl-19 (Voltage-dependent L-type calcium channel subunit alpha)
- egl-30 (Guanine nucleotide-binding protein subunit alpha)
- gpa-11 (Guanine nucleotide-binding protein alpha-11 subunit)
- ina-1 (Integrin alpha ina-1)
- jkk-1 (Dual specificity mitogen-activated protein kinase kinase jkk-1)
- jnk-1 (Stress-activated protein kinase jnk-1)
- let-99 (Protein let-99)
- lig-4 (DNA ligase IV)
- max-2 (Serine/threonine-protein kinase max-2;non-specific serine/threonine protein kinase)
- mig-15 (Serine/threonine-protein kinase mig-15)
- mlk-1 (Mitogen-activated protein kinase kinase kinase mlk-1)
- nsy-1 (Mitogen-activated protein kinase kinase kinase nsy-1;mitogen-activated protein kinase kinase kinase)
- olrn-1 (G_PROTEIN_RECEP_F1_2 domain-containing protein)
- rpm-1 (E3 ubiquitin-protein ligase rpm-1)
- sod-3 (Superoxide dismutase)
- spe-8 (Spermatocyte protein spe-8)
- svh-2 (Tyrosine-protein kinase receptor svh-2)
- tir-1 (ADP-ribosyl cyclase/cyclic ADP-ribose hydrolase;NAD(+) hydrolase tir-1;Sterile alpha and TIR motif-containing protein 1)
- tol-1 (TIR domain-containing protein)
- unc-2 (Voltage-dependent calcium channel type A subunit alpha-1)
